# ACHN

Organism: Homo sapiens
Source: Enrichr library NCI-60 Cancer Cell Lines
Set type: genes highly expressed in a cancer cell line relative to other lines
Resource: http://biogps.org/downloads/

Genes (237):
SP110, RAB21, ADRB2, MAP3K7CL, SLC25A23, STK32B, APBB1IP, SLC11A2, MPZL1, RIN3, MT1M, CRY1, CDC42BPA, ESYT1, ENTPD7, PDZK1IP1, ARL1, HNF1B, CDK10, DRAM1, RHOB, TINAGL1, DGKA, FARP1, CRK,
SPTBN1, HOXA1, ACLY, STAT4, HHAT, FDXR, LRRC23, DZIP3, DERA, LRRC61, ITGB6, TLL2, RAPGEF3, GGTLC1, MGLL, KCNK3, RRAD, CCDC85B, STAT1, DOCK4, MICU1, MKLN1, RASAL2, TGOLN2, RBPMS,
TNFSF13, PIP4K2C, TRIM38, PLAU, HSPB8, CCDC92, CLDN1, STAT6, LYPLA2, SLC25A3, IPO8, MLF2, PTPN11, PLEKHB2, WIPI2, CREBL2, CFLAR, PI4K2A, SLC52A1, PCNX1, RHOF, LTBR, CDKN1A, NPY5R, GNS,
PPP2R5A, RBM19, AKR1B1, PTPN14, KIRREL1, SQOR, ANKLE2, N4BP1, TIGAR, SLC34A2, PHLDA3, WASHC4, RIPOR1, SLC17A3, ARL4C, SMTN, SPATA6L, SRCAP, DHCR24, GGT1, CNNM1, BAX, TLR3, APAF1, SEMA3C,
SEMA3F, LAMC2, PRKCE, BCO1, CWC25, VPS41, ENO3, CASP8, TP53BP2, NTF3, MEAK7, TM7SF3, CLDN16, BAIAP2, TGFA, KIFC3, ADCY6, CAV2, MGRN1, CSF2, KCNJ8, LRRC8E, SLC4A4, ERC1, TLN2,
HOXA3, RBMS2, PRR5, MVP, PARD3, DENND3, ORC4, HEBP1, FXYD2, MYOG, EGFR, CHPF2, SLC48A1, TAGLN3, ABCA12, WNT5B, FN1, FHL2, PAX2, HCFC1R1, NLRP3, GSDME, CYRIA, TUSC2, BAZ2A,
ISCU, SIPA1L3, PAX8, PSG3, PRKAG2, UXS1, AP2B1, PRR13, EPHB1, SCRN3, ARL2BP, CORO1C, KAZN, ZDHHC7, GALNT14, TMBIM6, ARF3, RARRES2, COTL1, UBE3B, PML, ELK3, PPP4C, DUSP1, ANO2,
PTPRJ, ABTB2, ZDHHC17, COX6A1, FABP3, EPS8L2, MYO1B, PPP1R9A, PAOX, GPX1, FAS, TNFAIP6, KCND1, STAT2, ADAMTS3, SPP1, PRKCI, CAMK2B, C12orf43, POGLUT2, MOCOS, MET, HAVCR1, CHRNB1, PLCB4,
NOP14-AS1, LEPROT, CARD10, ABCC9, GFRA1, FLJ42627, NNMT, KCNIP1, TNFAIP1, CYLD, SMG6, TNFRSF12A, MAPK11, ACSM3, OTUB2, UTRN, CRISPLD2, SLC6A12, PIP5K1A, CORO2B, HSPA12A, FICD, GDE1, GLS, ADORA1,
COLEC10, MAPK8, OGFRL1, MT1E, RAB3B, WWC1, PADI3, GIT2, RAB29, SLC35F6, ATP6V0D1, PTPRD
